Pathway: Fanconi anemia pathway
Species: Mus musculus
Database: NCI-Nature Pathway Interaction Database, Enrichment Map gene sets
Note: members projected from human orthologs

Genes (45):
Atm, Atrip, Blm, Brca1, Brca2, Brip1, Btrc, Cenps, Chek1, Faap100, Faap24, Fan1, Fanca, Fancb, Fancc, Fancd2, Fance, Fancf, Fancg, Fanci, Fancl, Fancm, Fbxw11, H2ax, Hes1,
Hus1, Mre11a, Nbn, Palb2, Rad1, Rad17, Rad50, Rad9a, Rfc2, Rfc3, Rfc4, Rfc5, Rpa1, Rpa2, Top3a, Topbp1, Ube2t, Usp1, Wdr48, Xrcc3
